Organism: Mus musculus
Source: miEAA, GO Annotations indirect mature

microRNAs (1):
mmu-miR-181a-5p

microRNA set: inclusion body assembly (GO:0070841)
